# PMC12198892-pi-2025-0101-Supplementary-Material.pdf-24-HMG20A_HMG20A

Organism: Homo sapiens
Source: Harmonizome dataset Rummagene Transcription Factor Associations 2026
Set type: transcription factor
Association: gene-transcription factor associations from automated text-mining of biomedical literature
Measurement: association by text-mining

Genes (49):
HNRNPA1, HRAS, HMGN4, IFT25, HSPE1, HS1BP3, HPRT1, HNRNPR, HNRNPM, HSPA13, HSD17B7, HSD17B10, HMG20B, HSD17B12, HSPBAP1, HSP90AB1, HOPX, HRH4, HOXC4, HMGXB4, HSPA5, HSP90AA1, HSF2, HNRNPH3, HPCAL4,
HSPH1, HOXB5, HMGB3, HSPA2, HSPA9, HNRNPUL1, HMGN3, HSPB2, HS3ST2, HNRNPD, HSPB8, HMGCL, HNRNPK, HNRNPDL, HSBP1, HSPA4L, HSPA14, HSPA8, HOMER3, HNRNPC, HMOX1, HPCA, HSPD1, HS2ST1

Study: PMC12198892
